METHYLTHIOURACIL
Homo sapiens, Probes & Drugs

Targets (4):
- FBXO3 (F-box protein 3): biochemical pActivity 4.8
- FFP: biochemical pActivity 4.3
- LPO (lactoperoxidase): biochemical pActivity 5.83
- PTGS1 (prostaglandin-endoperoxide synthase 1): biochemical pActivity 4.88
